microRNA set: GO0043153 entrainment of circadian clock by photoperiod
Species: Homo sapiens
Database: miEAA, miRWalk GO mature

microRNAs (12):
hsa-miR-98-5p, hsa-miR-941, hsa-miR-30d-5p, hsa-let-7e-5p, hsa-miR-197-3p, hsa-miR-454-3p, hsa-miR-196a-5p, hsa-miR-424-5p, hsa-miR-30a-5p, hsa-miR-335-5p, hsa-miR-346, hsa-miR-193b-3p
